Organism: Canis lupus familiaris
Source: Gene Ontology annotations
Aspect: biological process
Evidence codes: IEA electronic annotation

Genes annotated directly (1):
- NEK2 (NIMA related kinase 2): involved in, IEA

GO term: negative regulation of centriole-centriole cohesion
Any process that stops, prevents or reduces the frequency, rate or extent of centriole-centriole cohesion.
Identifier: GO:1903126
Synonyms: down regulation of centriole-centriole cohesion; down-regulation of centriole-centriole cohesion; downregulation of centriole-centriole cohesion
Parent terms: is a negative regulation of cell cycle process; is a regulation of centriole-centriole cohesion
Regulates: negatively regulates centriole-centriole cohesion
